glycosylation-dependent protein binding
Macaca mulatta, Gene Ontology annotations

Binding to a protein upon glycosylation of the target protein.

Identifier: GO:0140032
Parent terms: is a modification-dependent protein binding
Aspect: molecular function
Evidence codes: IEA electronic annotation

Genes annotated directly (1):
- OS9 (OS9 endoplasmic reticulum lectin): enables, IEA
